G57317CE
Homo sapiens, Harmonizome dataset GlyGen Glycosylated Proteins

Link: https://glygen.org/glycan/G57317CE
Set type: glycan
Association: protein-ligand (chemical) associations curated from protein association studies
Measurement: association by literature curation

Genes (43):
MMRN1, COL14A1, ATRN, SDC3, SPOCK2, SDC1, CD34, COL12A1, ACAN, EFEMP1, SSC5D, VCAN, IGHM, CD300LF, EMCN, HEG1, ITIH2, ITIH4, IGHG1, STAB1, SLC5A8, C3, SDC2, KNG1, AGRN,
PODXL, HSPG2, CD248, LTBP2, LTBP1, SAP30, GYPC, AEBP1, EGFLAM, FAS, CPD, ACE2, FBLN2, GAA, NELL1, COL15A1, FN1, GFRA2
